Relations of Homo sapiens MEX3B in curated interaction databases, through Pathway Commons

MEX3B interacts with AGO1 (BioGRID) [PMID 18779327, 29395067]; AGO2 (BioGRID) [PMID 29395067]; AGO3 (BioGRID) [PMID 29395067]; AGO4 (BioGRID) [PMID 29395067]; ALG13 (BioGRID) [PMID 29395067]; ANKHD1 (BioGRID) [PMID 29395067]; ANKRD17 (BioGRID) [PMID 29395067]; AP2A1 (BioGRID) [PMID 29395067]; AP2B1 (BioGRID) [PMID 29395067]; AP2M1 (BioGRID) [PMID 29395067]; ARFGAP2 (BioGRID) [PMID 29395067]; ATP13A2 (IntAct/BioGRID) [PMID 22645275]; ATXN2 (BioGRID) [PMID 29395067]; ATXN2L (BioGRID) [PMID 29395067]; BCAR1 (BioGRID) [PMID 29395067]; CABLES1 (BioGRID) [PMID 29395067]; CAMSAP3 (BioGRID) [PMID 29395067]; CAPRIN1 (BioGRID) [PMID 29395067]; CASC3 (BioGRID) [PMID 29395067]; CC2D1A (BioGRID) [PMID 29395067]; CCT2 (BioGRID) [PMID 29395067]; CELF2 (BioGRID) [PMID 29395067]; CEP85 (BioGRID) [PMID 29395067]; CFLAR (BioGRID) [PMID 33469115]; CHMP7 (BioGRID) [PMID 29395067].
MEX3B interacts with CNOT1 (BioGRID) [PMID 29395067]; CNOT10 (BioGRID) [PMID 29395067]; CNOT11 (BioGRID) [PMID 29395067]; CNOT2 (BioGRID) [PMID 29395067]; CNOT3 (BioGRID) [PMID 29395067]; CNOT4 (BioGRID) [PMID 29395067]; CNOT6L (BioGRID) [PMID 29395067]; CNOT7 (BioGRID) [PMID 29395067]; CNOT8 (BioGRID) [PMID 29395067]; CNOT9 (BioGRID) [PMID 29395067]; CPEB2 (BioGRID) [PMID 29395067]; CPEB4 (BioGRID) [PMID 29395067]; CSDE1 (BioGRID) [PMID 29395067]; CUL3 (BioGRID) [PMID 35563538]; DAP3 (BioGRID) [PMID 29395067]; DCP1A (BioGRID) [PMID 29395067]; DCP1B (BioGRID) [PMID 29395067]; DDX1 (BioGRID) [PMID 29395067]; DDX6 (BioGRID) [PMID 29395067]; DHX30 (BioGRID) [PMID 29395067]; DHX36 (BioGRID) [PMID 29395067]; DNMBP (BioGRID) [PMID 29395067]; DVL3 (BioGRID) [PMID 29395067]; DZIP3 (BioGRID) [PMID 29395067]; EDC3 (BioGRID) [PMID 29395067].
MEX3B interacts with EDC4 (BioGRID) [PMID 29395067]; EDRF1 (BioGRID) [PMID 29395067]; EIF4E2 (BioGRID) [PMID 29395067]; EIF4ENIF1 (BioGRID) [PMID 29395067]; ENPP6 (IntAct/BioGRID) [PMID 26186194, 28514442, 33961781]; FAM120A (BioGRID) [PMID 29395067]; FAM193A (BioGRID) [PMID 29395067]; FAM193B (BioGRID) [PMID 29395067]; FAM98A (BioGRID) [PMID 29395067]; FMR1 (BioGRID) [PMID 29395067]; FUBP3 (BioGRID) [PMID 29395067]; FXR1 (BioGRID) [PMID 29395067]; FXR2 (BioGRID) [PMID 29395067]; G3BP1 (BioGRID) [PMID 29395067]; G3BP2 (BioGRID) [PMID 29395067]; GARRE1 (BioGRID) [PMID 29395067]; GID8 (BioGRID) [PMID 32460013]; GIGYF1 (BioGRID) [PMID 29395067]; GIT1 (BioGRID) [PMID 29395067]; GLE1 (BioGRID) [PMID 29395067]; GPBP1 (BioGRID) [PMID 29395067]; GPBP1L1 (BioGRID) [PMID 29395067]; GTPBP1 (BioGRID) [PMID 29395067]; HDLBP (BioGRID) [PMID 29395067]; HECA (BioGRID) [PMID 29395067].
MEX3B interacts with HELZ (BioGRID) [PMID 29395067]; HLA-A (BioGRID) [PMID 29496759]; HOTAIR (BioGRID) [PMID 24326307, 27338022]; HROB (BioGRID) [PMID 29395067]; IGF2BP1 (BioGRID) [PMID 29395067]; IGF2BP2 (BioGRID) [PMID 29395067]; IGF2BP3 (BioGRID) [PMID 29395067]; KIAA1671 (BioGRID) [PMID 29395067]; KIF1B (BioGRID) [PMID 29395067]; KIF3B (BioGRID) [PMID 29395067]; KIF7 (BioGRID) [PMID 29395067]; LARP4 (BioGRID) [PMID 29395067]; LARP4B (BioGRID) [PMID 29395067]; LINC00839 (BioGRID) [PMID 30631154]; LSM1 (BioGRID) [PMID 29395067]; LSM12 (BioGRID) [PMID 29395067]; LSM14A (BioGRID) [PMID 29395067]; LSM14B (BioGRID) [PMID 29395067]; LSM7 (BioGRID) [PMID 29395067]; MACO1 (BioGRID) [PMID 29395067]; MAGED1 (BioGRID) [PMID 29395067]; MARF1 (BioGRID) [PMID 29395067]; MCRIP1 (BioGRID) [PMID 29395067]; MCRIP2 (BioGRID) [PMID 29395067]; MEX3A (BioGRID) [PMID 29395067].
MEX3B interacts with MEX3C (BioGRID) [PMID 32460013]; MEX3D (BioGRID) [PMID 32460013]; MKRN2 (BioGRID) [PMID 29395067]; MOV10 (BioGRID) [PMID 29395067]; MRPS14 (BioGRID) [PMID 29395067]; MRPS2 (BioGRID) [PMID 29395067]; MRPS22 (BioGRID) [PMID 29395067]; MRPS23 (BioGRID) [PMID 29395067]; MRPS24 (BioGRID) [PMID 29395067]; MRPS27 (BioGRID) [PMID 29395067]; MRPS31 (BioGRID) [PMID 29395067]; MRPS34 (BioGRID) [PMID 29395067]; MRPS6 (BioGRID) [PMID 29395067]; MRPS7 (BioGRID) [PMID 29395067]; MRPS9 (BioGRID) [PMID 29395067]; MYCN (BioGRID) [PMID 35013218]; NBR1 (BioGRID) [PMID 29395067]; NCKAP5L (BioGRID) [PMID 29395067]; NFX1 (BioGRID) [PMID 29395067]; NOS1AP (BioGRID) [PMID 29395067]; NUDT3 (IntAct/BioGRID) [PMID 21900206]; NUFIP2 (BioGRID) [PMID 29395067]; NXN (BioGRID) [PMID 29395067]; OFD1 (BioGRID) [PMID 29395067]; OTUD4 (BioGRID) [PMID 29395067].
MEX3B interacts with PABPC1 (BioGRID) [PMID 18779327, 29395067]; PABPC4 (BioGRID) [PMID 29395067]; PAIP2 (BioGRID) [PMID 29395067]; PAN2 (BioGRID) [PMID 29395067]; PAN3 (BioGRID) [PMID 29395067]; PARD3 (BioGRID) [PMID 29395067]; PARP12 (BioGRID) [PMID 29395067]; PATL1 (BioGRID) [PMID 29395067]; PDLIM7 (BioGRID) [PMID 29395067]; PIK3C3 (BioGRID) [PMID 29395067]; PIP4K2A (IntAct/BioGRID) [PMID 28514442, 33961781]; PIP4K2C (BioGRID) [PMID 29395067]; PKHD1 (BioGRID) [PMID 29395067]; PPP1R13B (BioGRID) [PMID 29395067]; PRMT1 (BioGRID) [PMID 29395067]; PROSER3 (BioGRID) [PMID 29395067]; PRPF8 (BioGRID) [PMID 32460013]; PRRC2A (BioGRID) [PMID 29395067]; PRRC2B (BioGRID) [PMID 29395067]; PRRC2C (BioGRID) [PMID 29395067]; PTCD3 (BioGRID) [PMID 29395067]; PUM1 (BioGRID) [PMID 29395067]; PUM2 (BioGRID) [PMID 29395067]; R3HDM1 (BioGRID) [PMID 29395067]; R3HDM2 (BioGRID) [PMID 29395067].
MEX3B interacts with RAP1GAP (IntAct/BioGRID/HPRD) [PMID 16169070]; RAVER1 (BioGRID) [PMID 29395067]; RBMS1 (BioGRID) [PMID 29395067]; RBMS2 (BioGRID) [PMID 29395067]; RC3H1 (BioGRID) [PMID 29395067]; RC3H2 (BioGRID) [PMID 29395067]; RIBC1 (BioGRID) [PMID 29395067]; RNF214 (BioGRID) [PMID 29395067]; RTCB (BioGRID) [PMID 29395067]; RUNX3 (BioGRID) [PMID 29417297]; RUSC2 (BioGRID) [PMID 29395067]; SAMD4B (BioGRID) [PMID 29395067]; SEC16A (BioGRID) [PMID 29395067]; SECISBP2 (BioGRID) [PMID 29395067]; SFN (IntAct) [PMID 36931259]; SHKBP1 (BioGRID) [PMID 29395067]; SMAD4 (BIND/HPRD) [PMID 15761153]; SMAP2 (BioGRID) [PMID 29395067]; SMG1 (BioGRID) [PMID 29395067]; SMG5 (BioGRID) [PMID 29395067]; SMG7 (BioGRID) [PMID 29395067]; SMG8 (BioGRID) [PMID 29395067]; SMG9 (BioGRID) [PMID 29395067]; SND1 (BioGRID) [PMID 29395067]; SNUPN (IntAct/BioGRID) [PMID 21900206, 24326307].
MEX3B interacts with SNX18 (BioGRID) [PMID 29395067]; SPATA2 (BioGRID) [PMID 29395067]; STRIP1 (BioGRID) [PMID 29395067]; SUFU (BioGRID) [PMID 29395067]; SUZ12 (BioGRID) [PMID 27338022]; TAB1 (BioGRID) [PMID 29395067]; TARS2 (BioGRID) [PMID 29395067]; TBK1 (BioGRID) [PMID 29395067]; TBKBP1 (BioGRID) [PMID 29395067]; TDRD3 (BioGRID) [PMID 29395067]; TDRD7 (BioGRID) [PMID 29395067]; TNKS1BP1 (BioGRID) [PMID 29395067]; TNPO2 (BioGRID) [PMID 29395067]; TNRC6A (BioGRID) [PMID 29395067]; TNRC6B (BioGRID) [PMID 29395067]; TNRC6C (BioGRID) [PMID 29395067]; TOP3B (BioGRID) [PMID 29395067]; TRIM56 (BioGRID) [PMID 29395067]; TRIP4 (BioGRID) [PMID 29395067]; TRIP6 (BioGRID) [PMID 29395067]; TTK (BioGRID) [PMID 29395067]; TUT4 (BioGRID) [PMID 29395067]; U2AF2 (BioGRID) [PMID 29395067]; UBAP2 (BioGRID) [PMID 29395067]; UBAP2L (BioGRID) [PMID 29395067].
MEX3B interacts with UBE2D3 (IntAct/BioGRID/HPRD) [PMID 16169070, 21900206]; UPF1 (BioGRID) [PMID 29395067]; USP10 (BioGRID) [PMID 29395067]; USP54 (BioGRID) [PMID 29395067]; USP7 (IntAct/BioGRID) [PMID 35044719]; VIRMA (BioGRID) [PMID 29507755]; VPS37C (BioGRID) [PMID 29395067]; WDR6 (BioGRID) [PMID 29395067, 32460013]; YBX3 (BioGRID) [PMID 29395067]; YTHDF1 (BioGRID) [PMID 29395067]; YTHDF2 (BioGRID) [PMID 29395067]; YTHDF3 (BioGRID) [PMID 29395067]; YWHAB (BioGRID) [PMID 18779327, 32460013]; YWHAE (IntAct/BioGRID) [PMID 18779327, 32460013, 36931259]; YWHAG (BioGRID) [PMID 18779327]; YWHAH (IntAct/BioGRID) [PMID 18779327, 28514442, 29395067, 32460013, 33961781]; YWHAZ (BioGRID) [PMID 18779327]; ZC3H7A (BioGRID) [PMID 29395067]; ZCCHC14 (BioGRID) [PMID 29395067]; ZCCHC3 (BioGRID) [PMID 29395067]; ZNF598 (BioGRID) [PMID 29395067].